ERICH3 (Homo sapiens): relations recorded in curated interaction databases

ERICH3 interacts with HNRNPCL2 (IntAct/BioGRID) [PMID 30021884]; HNRNPDL (IntAct/BioGRID) [PMID 30021884]; HNRNPM (IntAct/BioGRID) [PMID 30021884]; KLK6 (IntAct) [PMID 32814053]; MDM2 (IntAct) [PMID 20195357]; METTL14 (IntAct/BioGRID) [PMID 29507755].